Purb (purine rich element binding protein B) (part 2 of 3)
Mus musculus, TFLink, small- and large-scale evidence

Targets, continued:
Rusc1, Cstdc6, Tsc22d4, Ttc22, Cd8a, Eif4e3, Dnajc3, Gm5150, Suox, Crygd, Dop1a, Nipal3, Hoxa1, Srsf2, Gbgt1, Arrb2, Unc13a, Shc4, Gen1, Styk1, Gpt2, Med1, Ipo11, Utp23, Galnt11,
Sorl1, Tmem230, Acly, Pspc1, Eepd1, Fxyd2, Gm14548, Tmx2, Atp6v1d, Tmbim7, Mrc1, Pus10, Chaf1a, Pklr, Gm43720, C1galt1, Etfb, Slc44a4, Slc38a1, Eif3f, Smarca5, Lrmda, Celf2, Dlgap5, Gm29094,
Fkbpl, Lrsam1, Disc1, S100a1, Ifi207, Zfp868, Ubald1, Tk1, Bola2, Tmem42, Adam11, Tsen15, Atg16l1, Cep97, Or10aa1, Il1r1, Ube2j1, Nono, Lyl1, Hnrnpul1, Ccnyl1, Ang, Arrdc3, Naaa, Mapre3,
Brd1, Lamtor5, Myo1d, Mrm1, Ctnnd1, Msrb1, Gm21992, Stk4, H2ac25, Rbm39, Nhsl1, Tti2, Bclaf1, Gbp11, Mrps30, Zfp566, Cmc2, Sdr42e1, Zfp710, Oas2, Tmem126b, Gpsm3, Rnf4, Me2, Hexim1,
Naga, Odad3, Kank1, Vps51, Hspe1, Gusb, Slco1a5, Gm44503, Rev3l, Pard3, Ubfd1, Hars2, Chad, Rab6a, Zfp740, Icmt, Tlr13, Myo15b, Ephb6, Gtf2b, Fam217b, Tshz1, Ptger2, Socs6, Rad21,
Cyp2a4, Ireb2, Kansl1, Epm2aip1, Acyp1, Mmp8, Ttc39d, Ttc34, Zfp532, Tubgcp5, Ppme1, Phf12, Pdzd4, Psmd6, Ddb2, Cep192, Saxo2, Kmt2a, Zfp708, Akr1c13, Rnf157, Gtf3a, Rfxank, H1f8, Inafm1,
Dock10, Pik3ip1, Fkbp10, Hacl1, Myl2, Nsd3, Hipk1, Elf2, Tbc1d22b, Osbpl9, Spic, Efcc1, Snrpa1, Nccrp1, Tmem33, Akt1, Bmf, Sgta, Ccl6, Imp4, Pdxdc1, Cited1, Usp28, Copb1, Psmd14,
Fryl, Tmem8b, Qser1, Eral1, Hinfp, Klf2, Zfp687, Trpv2, Ccdc93, Btbd10, Kbtbd7, Vav3, Ube2r2, Ccdc15, Camk1g, Rasal2, Kcnab3, Ro60, Ncapg, Rnf183, Ebp, Fbxl13, Prdx3, Dclre1c, Patj,
Ddx52, Fos, Vwa3b, Chd7, E030030I06Rik, Rpl18, Gm10699, P2rx6, Glmp, Ift46, Pf4, Thoc2, Tjp3, Pcp4l1, Iqce, Ncs1, Trabd, Ormdl3, Xlr, Katnip, Slc5a3, Atp6v1g2, Comtd1, Csnk1g1, Golgb1,
Ntng2, Zfp54, Ptpn7, Spns3, Cybc1, Slx4ip, Cip2a, Treml2, Pigq, H2-T10, Nr0b2, Clca1, Speg, Dgcr8, Traj37, Sppl2c, Higd2a, Luzp1, Kctd10, Bzw2, Ahrr, Nop58, Atad3a, Mrpl1, Syvn1,
Prr11, Fam174c, Atp10d, B230307C23Rik, Drc4, Plscr1, Diaph2, Aggf1, Agpat1, Gtf3c2, Akap10, Cd72, Cdk11b, Snx11, Rab11a, Sp110, Ebna1bp2, Gm20696, Hemgn, Emc3, Tars2, Slc7a3, Ext2, Pdcd4, Or8g50,
Plekhm1, Ppan, Top2b, Smim11, Gm15446, Pcdhga1, Lca5l, Necap1, Rpap1, Blmh, Fcmr, Usp38, Rbm47, Enah, Acad11, Tubb3, Rtel1, Ikbip, Clec2d, H2-T24, Mfn1, Eif4g2, Ash2l, Rer1, Wnk1,
Cd300c, Cttn, Tada3, Ptk2b, Slc22a21, Txk, Myl6, Cep295, Lhx6, Brwd3, Rhog, Retreg3, Trim47, Tjp2, Ighv1-63, Gas2, Dpp8, Btg2, Rps26, Phf5a, Tspan31, Rab2b, Il7r, Caskin2, Fmc1,
Zfpl1, Sox7, Efcab14, Tmem216, Lcp2, Gsn, Dgat1, Fgd3, Rgs12, Arhgdia, Dcaf15, Tctn3, Pi4ka, Ufc1, Otop2, Hp1bp3, Dhrs9, Bfar, Srsf10, Sema3b, Fam241a, Isg20, Snrpb2, Fzd1, Kcnq3,
Kifc1, Lipn, Vps4a, Wsb2, Gmnn, Gpatch2l, Pglyrp2, Mdm4, Rps28, Rgs7, Fgf9, Zdhhc21, Cldn14, Fntb, Usp5, Sdcbp2, Rps9, Depdc1b, Kdm1b, Dbr1, Slc60a1, Appl1, Brd9, Mmp11, Abhd4,
Mettl1, Zfp574, Sumo1, Fabp9, 1700069L16Rik, Fn3krp, Ccl9, Cuedc2, Gm10382, C1qa, Kcnh2, Crlf2, Tmem106a, Pjvk, Traf7, Exoc3l4, Med20, Rictor, Twf2, Rnpc3, Zfp777, Ikbkg, Ythdc1, Dcaf1, Ramp1,
Pdia3, Smpd3, Sh2b1, Dcdc2a, Klhl15, Garin5a, Tstd3, Fam13b, Zfp608, Mylk, Brd3, Heatr5b, Vpreb1a, Rce1, Plk1, Ptprc, Cyb5r1, St6galnac2, Fkbp3, Phtf1, Rpa1, Bud31, Cdc42ep3, Cfap298, Gripap1,
Upp2, Primpol, Trem2, Bptf, Zgrf1, Tars1, Wdr38, Rap2c, Brd2, Foxb2, Qprt, Smarca4, E4f1, Gpr65, Zfp457, Fyn, Plpbp, Dgcr2, Lrrc8d, Usf1, Tial1, Aen, Cgas, Znrf2, Acacb,
Txndc12, Cd37, Cenpo, Alkbh4, Gba2, Rad51ap1, Zfp758, Tulp4, Plet1, Btg3, Rpl37a, H2ac8, Prrc2c, Pinlyp, Ginm1, Tomt, Lifr, Psmd8, Stt3a, Gpatch8, Dnajc1, Zfp790, Cnot7, Itgax, Dnajb11,
Coro1b, Triobp, Snapc5, Cyp27a1, Zfp414, Kdm5c, Il1f9, Qars1, D630036H23Rik, Gm10447, Utp15, Slc37a4, Fam161b, Nphp3, Map4k4, Psmb6, Or4c3, Rc3h2, Rnf214, Mtrex, Herc2, Dph1, Trappc4, Ctnna1, Sclt1,
Ms4a4b, Icos, Pilrb1, Zgpat, Vps26c, Bcl2a1c, Pts, Astn1, Ints5, Rab18, Ube2o, Zfp473, H2ac6, Tbc1d32, Mllt10, Umps, Sh3bp4, Zbtb33, Retreg2, Arhgap39, Ccnjl, Nrg4, Afmid, Faf2, Ccr7,
Pwp1, Poll, Rpl35, Mak16, Chrm3, Rabggta, Tamalin, Taf6, Zmynd10, Fbxo24, Cnnm2, Thoc7, Cactin, Mgat1, Zdhhc3, Mapkap1, Sms, Trim44, Arhgap23, Gucd1, Wrnip1, Rnf170, 9930022D16Rik, D5Ertd579e, Arpc3,
Slc12a9, Mms19, Cd40, Sbk3, Ark2n, Ifnl2, Gmppa, Tpd52l2, Mrtfa, Svil, Harbi1, Susd1, Crtc3, Lrrc8c, Ntpcr, Chst12, Hspa5, Clec7a, Dpm3, Sphk2, Arid1b, Cblc, Zbtb21, Hoxc10, Rnase6,
Hhex, Srsf1, Asb6, Gmeb2, Eef2kmt, Sh3gl1, Psmd10, Klf16, Cenpf, Klri2, Pom121, Hexim2, Snw1, Urod, Shisal2a, Rab31, Dhx58, A630001G21Rik, Cfap53, Ift25, Hmces, D930020B18Rik, Kcnab1, Nhsl2, Pigx,
Cul1, Mbtps2, Pgap2, Nr5a2, LTO1, Nasp, Fgfr2, Txndc5, Afg2a, Srp19, Sco2, Vamp1, Pikfyve, Pigm, Sun3, Ifnar1, Rdm1, Zfand2a, Thap7, Card11, Entpd6, Zfp830, Nrbf2, Btbd7, Trmt10a,
Nrxn1, Exoc7, Dstyk, Armc10, Wasf1, Hacd3, Vwa1, Nrbp1, Crnkl1, Pxn, Cybb, Ddx47, Gemin4, Abhd15, Pdzd2, Cstad, Mllt11, Socs1, S100a4, Nat9, 9430069I07Rik, Ighv1-77, Pigw, Pip5k1c, Fanca,
Eloc, Tomm22, Pnrc2, Slc35a4, Ets1, Cand1, Oma1, Fermt3, Alpk3, Cd22, Trim37, Tafa3, Lhx9, Nudt22, Nudt2, Rrp8, Mycbp, Zfp617, Ttc39b, Mcur1, Nhp2, Cep78, Cdc42bpa, Znrf3, Sfxn5,
Sel1l2, Fam76a, Tifa, Elk3, 1700020L13Rik, Srpra, Rgp1, Tmed2, Ap1g2, Ttc39a, Mef2d, Fbxl12, Slc28a2, Slc25a43, Pgghg, Chm, Trim35, Pde4dip, Rab27a, Nfkbie, Arhgap6, Mpv17, Men1, Nherf1, Pkn1,
Gm29133, Usp33, Fam237b, Cyfip1, Abcc10, Zfp429, 4933427D14Rik, Birc6, Shisa5, Klhl18, Pimreg, Tasor2, Vgll4, Rbx1, Ttc41, Itgb1bp1, Ufsp1, Traf3ip3, Saraf, Prkag2, Cstdc2, Lrrc47, Septin9, Dctn3, Letm1,
Ubxn2b, Slc25a45, Rarb, Igkv1-131, Eif2ak2, Bsdc1, Borcs5, Ciart, Clasp1, Gramd1b, Vps28, Pira13, Trip11, Ywhaq, Ppp1r10, Pbdc1, C5ar1, Pop1, Vav2, Ccdc134, Samd9l, Mrpl20, Ifi27, Ccdc162, Cdk9,
Fbxo36, Ahcy, Parpbp, Apol7c, Tcaim, Glyat, Clta, Srgn, Drc8, Bhlhe40, 1700001O22Rik, Agfg2, Atxn7l3, Mageb3, Casp8ap2, Bcr, Slc24a5, Smpd1, Gm5431, Fndc1, Gtf2i, Atxn10, Cables1, Jaml, Sema4d,
St6galnac1, BC025920, Rdh12, Cyth4, Nup153, Scamp2, Polr2b, Gbf1, Arfgap1, Dcakd, Nectin4, Atg13, Ddx6, Slc26a9, Ipp, Rnase4, Mks1, Dnaaf5, Mapk14, Shkbp1, Rnf44, Mrpl49, Tbc1d17, Psmb1, Lrrc73,
Eif5a, Dhx38, Adipor2, Hbp1, Pik3r2, Ttll1, Med15, Hira, Toe1, Rasl11b, Timd4, Cdk18, Psme2, Ttc14, Il16, Timm9, Zfp36l2, Ccdc122, Gale, Hoatz, Ppara, Aldh18a1, Cops2, Gabarapl2, Ccr9,
Nsl1, Sae1, Rccd1, Hspbp1, Limd2, Pnpla2, Marcksl1, Trim45, Gm20441, Gpr162, Ppp1cb, Rb1cc1, Idua, Zkscan6, Rgs2, Wdr13, Prkar1a, Fcrla, Zfr2, Il33, Pmpca, Atp5mj, Snrnp35, E030018B13Rik, Dbnl,
Acy3, Ppil3, Abcd1, Eif1, Zfp329, Col6a5, Ston2, Cdk1, Oas1b, Hfe, Bnip1, Gins1, Mrps22, Enpp1, Prune1, Pdp1, Hsp90aa1, Uqcrb, Cnot4, Krabd3, Larp1b, Bcl2a1a, Arid1a, Ptdss1, Clec16a,
Rps14, Ccdc107, Mrps31, Wfdc5, Commd2, Psmg4, Vegfb, Pdcl3, Gtpbp2, Ercc6l, Bltp1, Pdzd7, Cert1, Bcl9, Psph, Sftpb, Sarnp, Trip13, Wdr43, Samd5, Abi3, Nkg7, Tmem175, Mdfic, Lars1,
Ube2g2, Ccbe1, Abcf2, Scfd1, Hrh1, Slc39a11, Large1, Ccdc77, Adcyap1, Ablim2, Arhgap32, Spa17, Zfp719, Washc1, Hspa1b, Spg21, Pak1ip1, Trp53inp1, A3galt2, Zbtb38, Brd7, Uap1, Spef2, Prdm1, Rrp7a,
Nup210, Cyth3, Zbtb41, Pym1, H2bc7, Wdr3, Pkp2, Tgfbr1, Rhd, Taldo1, Itpkb, Spata17, Foxa2, Aurka, Atg5, Susd3, Ssbp3, Xrcc4, Unc13d, Serpinb9b, Gmip, Mcm7, Ndfip2, Zfp738, Lrrfip1,
Brpf1, Lysmd3, Alkbh2, Rps18, Dynlrb1, Pla2g2e, Tut4, Tspan4, Ppt2, Isca2, Gm20489, Bambi, Mycl, Gpsm1, Prss2, Tnip2, Crebrf, C1qb, Jak1, Tyw5, Alx1, Csde1, Hpd, Esam, Serpinf1,
Sh3bp2, A930033H14Rik, Arhgef39, Dbn1, Ing4, Prss43, Dnaja1, Exoc5, Ivl, Taf6l, Rbms1, Abhd18, Pdcd11, Tcte2, Dus3l, Ptafr, Cdk12, Orc3, Atrnl1, Hint3, Chtf18, Zfp961, Cdca7, Alox8, Synrg,
Ripk1, Calhm2, Dcstamp, Fchsd2, Appbp2, Thtpa, Snrpc, Rph3al, Stfa1, Tmem109, Trmt1l, Isca1, Mrpl28, Dab2ip, Rtp2, Tomm6, Spats1, Tubgcp4, Zfp820, Nqo2, Vars2, Cd14, Pdss1, Cemip2, Radx,
Parvb, Itih5, Rasa4, Impact, Kmo, Hephl1, C130050O18Rik, Ptprj, Ngb, Tbc1d4, Bin1, Cmpk1, Rps3a1, 4933424G06Rik, Plat, Tmem38b, Gm26938, Calm4, Mogat2, Trim17, Commd9, Kpnb1, Pate1, Zfp213, Il1rn,
Tdpoz4, Xpo1, Cfap97d1, Frat1, Cers5, Tfip11, Oscp1, Hars1, Xntrpc, Nlrp1b, Snapin, Phkg1, Romo1, Klhdc3, Zfp866, Gm28051, Tor1aip2, Rell2, Zfp319, Cxcl3, Rbm25, Il17ra, Armc7, Cdkn3, Tasp1,
Usp40, Rbm42, Kcnj2, Sdc3, Zbtb34, Lacc1, Gsr, Iars2, Nrdc, Akt1s1, Polr3g, Asap2, Ms4a4c, Myo1f, Nuggc, Slc16a13, Gm8439, Timm10, Lyst, Anp32b, Trnt1, Fnta, Paqr4, Sp2, Tfb1m,
Esrp2, Rpl34, Selenof, Bmal1, Scn8a, Gna14, Gm10719, Sema6c, Arnt, Raf1, Strap, Hsd3b4, Deptor, Cxcr2, Itgb2l, Tifab, Srf, Hlx, Dis3l, Rpl7l1, Pnpt1, B3galt5, Pcdhgc3, Col27a1, Mybl2,
Disp1, Scaf8, Rnaseh2b, Slc12a5, C1rl, Nagpa, Sap30l, Cdc6, Clec4b1, Actl10, Bnip2, Usp8, Dcp2, Tprkb, Dhx34, Lyz1, Zfp64, Zfp729b, Ca5a, Pik3c3, Tmem192, Ulk4, Ly6k, Ap1s2, Marveld2,
Pigr, Naxd, Hmgcl, Bnip5, Fam32a, Laptm5, Gpr155, Pigf, Adamtsl2, Fbxo11, Dapp1, Wee1, 9230106D20Rik, Zw10, Megf8, Bend6, Lpgat1, Arf3, Dok2, Plk4, Pdxk, Pcdh7, Mims2, Stat6, Cd84,
Slc38a12, Galnt4, Hgs, Alkbh6, Rps6kb1, H2-D1, Heg1, Efcab11, Igflr1, Zfx, Dtnb, D8Ertd738e, Zfp691, Thap1, Kmt5c, Tdrd5, Fdx2, Adam3, Lypla1, Trpv3, G6pc3, Nr2f6, Rfc3, Mustn1, Sh2b3,
Gbp4, Fgf3, Nxpe5, Arhgap10, Zswim6, Lhfpl6, Ehbp1, Kmt2d, Fmnl3, Ints13, Astl, Casp9, Gsk3a, Zfp865, Mrps9, Mga, Noc2l, Tnnt3, Uqcc4, Rnf114, Mon1b, Klrb1f, Naa60, H2ac4, Mff,
Desi1, Lce1h, Hmbs, Rprd2, Naa10, Ctnnbip1, Lipi, Hmgxb4, Itgb7, Klhl35, Adnp, Mmaa, Dnal4, Tspo, Top1mt, Fbxo45, Ssr2, Asrgl1, Ms4a6c, Ppp3r1, Meiob, Elp2, Zfp106, Mmd, Dnmt3b,
Ankrd13d, Baz1b, Atp2a2, Pyroxd2, Rbsn, Gm28778, Lipe, Bahcc1, Ube2q1, Slc52a3, Sulf2, Scp2, Nudt21, Mllt3, Fbxo15, Aida, Xbp1, Cln8, Gpbp1, Tlr2, Upb1, Arhgap12, Polr1c, Serpinb9, Nck1,
Prdx5, Rilpl1, Dcaf6, Otub1, Ccdc86, Polr2d, Selenok, Sh3rf2, Cerkl, Rhod, Abca13, Sprtn, Tmbim6, Cmtm8, Kbtbd4, Fam89a, Nsun6, Ly6e, H60b, Sh3rf3, Pgrmc1, Kcnip3, Nsfl1c, Stra6l, Rell1,
Zfp35, Kifap3, Cenpk, Stx8, Ep400, Sowahb, Strip1, Cep85, Etv1, Mbd4, Pnisr, Jak3, Mthfd2l, Rfk, Mocos, Malt1, Herc3, Lats2, Trgv3, Nfat5, Nlrp3, Ctdspl2, Map3k11, Zfp992, Ccdc187,
Trim30b, Il23a, Nol11, Cnppd1, Smim7, Iba57, Slc23a1, Snx5, Aco1, Caap1, Mosmo, Fancf, Mbnl1, Tnf, Gdf11, Lgi4, Fkbp1a, Myb, Usp53, Rrp15, Rmp64, Hectd3, Mapk1ip1l, Sgo1, Aox3,
Prpf18, Slc35c1, Asb1, Ubox5, Ap2a1, Coq6, Dnajc25, Llgl2, Mcts1, Gpbp1l1, Sigmar1, Tgif1, Cfap20, Slc35f6, Inpp4b, Ufd1, Atxn7l3b, Pate2, Trim80, Pgam5, Ubac1, Phf20, Rnf126, Tgs1, Med14,
Hspa9, Egln2, Chst15, Kif14, Mtmr9, Ctu2, Fam53b, Zpld2, Naip5, Rbpms, Gng12, Fyb1, Rbm4, Anp32e, Bcl10, Atg3, Wdfy4, Vps37b, Aebp2, Uck2, Epn1, Exoc8, Hsbp1, Cstdc4, Ptprn2,
Klhl20, Tpp2, Coro1a, Tmed7, E2f3, Htr7, Zfp933, Echs1, Cenpp, Dmrtb1, Fam131a, Ppip5k2, Hnrnpa0, Ube2g1, Mcm2, Coa3, Havcr2, Ints6, Tram2, Ggnbp2, Scmh1, Mrps18b, Sbds, Znhit6, Slc23a4,
Setd1a, Zfp60, Sfxn1, Slc22a23, Clstn3, Tubb5, Tmem100, Ubl3, Gnpat, Plekha4, Exd2, Fer1l4, Oit3, Vps33a, Tpra1, Ola1, Fam220a, Mtus2, Jarid2, Zfp935, Ccnj, Slc2a6, Rpl7a, Abcf1, Emc1,
Ifitm6, Adprh, Polm, Med19, Abracl, Ctsc, Atp23, Ace2, Tmcc1, Mgat2, Rbm6, Strip2, Fap, Gtf2e1, Tmem69, Slc16a14, Cldnd1, Bnipl, Hgsnat, Brca2, Ppp4r1, Clec4e, Dnajc11, Mov10, Acvr2b,
Vcp, Polh, Ppfia1, Zc3h4, Ccdc88c, Catip, Mboat2, Rala, Alg10, Fbxl19, Syncrip, Clec4a2, Gckr, Tle6, Enthd1, Rbm4b, Ranbp3, Srpx2, 9130008F23Rik, Mindy1, Akirin1, Txnip, Riox1, Fem1a, Rubcn,
Or6k2, Stimate, Acsl3, Slamf7, Prss16, Abtb1, Rdx, Map3k7, Tmem107, Fat4, Ccdc73, Exosc3, Fsip1, Fcnb, Caprin2, Adamts7, Smc2, Txndc16, Zbtb35, Ssbp2, Cfap91, Tmem222, Fhl3, Slc25a32, Pomt1,
Cnot10, Esf1, Snrpa, Ap5m1, Rad52, Myef2, Ttc27, Cox20, Clcf1, Clic5, Sh3bp5l, Kcnn4, Mknk2, Tpm3, Foxm1, Smg6, Tut1, Cytip, Usf3, Ring1, Ncbp2, Aldh6a1, Trim41, Tma16, Stab1,
Glipr1, Vrk2, Foxn3, Narf, Mamstr, Prkra, Chd2, Hivep1, Mthfr, Gnpda2, Zbed6, Ccl17, Rida, Nip7, Fbrsl1, Ache, Hsp90ab1, Cltb, Hrh4, Itpr3, Zfp704, Henmt1, Arhgef11, Cdh1, Slc4a11,
Prkce, G3bp1, Cdkl1, Apbb1ip, Sgk1, Chmp6, Clic4, Trpv5, Fblim1, Ggta1, Ciapin1, Rabgap1l, Ndufaf3, Eif5b, Aif1, Prdm8, Grhpr, Tubgcp3, Slfn14, Cwc22, Tfam, Apip, Fxr2, Icam5, 3110001I22Rik,
Paxx, Utp18, Zfp748, Nexn, Raly, Amacr, Arpp21, Gstp3, Zswim8, Fancm, Palb2, Qsox1, Camkmt, Egr3, Klhl10, Zfp182, Ugp2, Ppp1r11, Copg1, Ccdc159, Pnpo, Myadm, Ift122, Rab4b, Xrcc3,
Pcf11, Ogfrl1, Foxn2, Il4i1, Pcnx2, Pdpk1, Eef2k, Cabyr, Creb1, Extl1, Agbl3, Rmi1, Slco1a6, Stoml1, Rusc2, Mtres1, Tuba1c, Hcn1, Gm20503, Rnf145, 6430550D23Rik, P4ha2, Polr3e, Commd7, Hgh1,
Arl13b, Ubn1, Wwox, Hsh2d, Patz1, Ndufaf7, Cars2, Arhgdib, Spdye4b, Akt3, Siral2, Serinc1, Gm20518, Gsap, Ugt1a6a, Zfp451, Atf7ip, Tmt1a, Tigar, Tent2, Ms4a7, Or2d2b, Zfp384, Ankrd54, Dus4l,
Polr2j, Sema4c, Txnrd1, Ppm1d, Adh1, Fbxw21, Cep112, Rps16, Uchl5, Snrpe, Ppp2r3a, Cradd, Slc38a10, Hoxb4, Gpr33, Plin3, Pde3b, Ikbke, Supt4a, Shld2, Elane, Bag5, Rps17, Pigg, Rps21,
Srfbp1, Pcdh19, Frmd8, Uqcc3, Rela, Ric8b, Nuf2, Trp53rka, 4930404H24Rik, Pla2g4a, Cep250, Chp1, Isoc2b, Sox15, Nkapl, Cecr2, Baz1a, Il2ra, Xrra1, Cldn12, Wrap73, Fry, Esyt3, Cbx7, Clp1,
Park7, Gadd45b, Ap3d1, Idi1, Neurl3, Mbd3, Rpl21, Ldlr, Natd1, Abr, Klra2, Pmpcb, Ankrd35, Por, Nat8f1, Tbrg4, Pirb, Sfr1, Tiam1, Zfp800, Ankdd1b, Gk5, 3830408C21Rik, Map4k2, Rad54b,
Oxsm, Tmem218, Dync1i1, Arhgef3, Epb41l5, Trgv5, Foxs1, Pik3ap1, Topors, Drosha, Srp54a, Eif2b1, Uba5, Zfp715, Rffl, Mtch1, Myo7a, Clcn6, Mphosph9, Spg11, Rbl1, Tpd52, Klf11, Il11ra1, Oas3,
Bcat2, Lzic, Mdh1, Wdr93, Tecpr2, Zc3h15, Tuft1, Ddx50, Uqcr10, Rfx4, Zbtb49, Pnp2, Josd2, Fam168b, Ptges3l, Spcs3, Taf15, Yipf4, Asph, Atp1b3, Btf3l4, Klf8, Eef1akmt4, Slc27a2, Churc1,
Mtmr6, Pacc1, Gbp7, Bub3, Eno4, Mre11a, Chi3l1, Atp5mg, Zfp593, Hsd17b13, Ptges, Tmem273, Nek7, Xpo5, Cables2, Slc66a3, Ywhah, Zfp141, Aagab, Sf3a1, Rrm1, Adk, Mex3c, Cdkn1a, Gpn1,
Adra1a, Sirt1, Pitpna, BC029722, Psmc4, Adss2, Zfp444, Lonrf2, Kif17, Rock2, Pdap1, Tet2, Taf1a, Aifm1, Cdc16, Zbtb20, Gatad2a, Ikzf2, Uba52, Naa15, Kansl1l, Gtf2a1, Lrrc74b, Polr3b, Atp1a4,
Slc45a3, Kmt5a, Specc1, Slc39a9, Zmym3, Ctcf, Hnrnpm, Hpn, Klhl23, Pram1, Slc37a1, Pank1, Prpf38b, Sptssb, Ust, C2cd2, Atp8b2, Fam151b, Cpsf3, Krtap12-1, Zfp28, Rnf24, Dip2b, Mocs3, Arr3,
Atp5f1c, Ddc, Tagap, Map3k9, Zfp707, Hilpda, Osbp, Slc12a6, Pstpip1, Bag6, Themis3, Spata13, Parp14, D830039M14Rik, Dzip3, Adsl, Rnf34, Tnni1, Trav16, Atp5me, Thnsl1, Irf1, Hyou1, Cks1b, Gria3,
Asb16, Limk1, Tmem268, Grk6, Zc3h7a, Taok2, Fkbp11, Polr3c, Klhl17, Irf2bpl, Ranbp2, Mrpl58, Faxdc2, Rnasel, Erbb2, Aamdc, Ube4b, Smc6, Nup54, Chrnb1, Scd2, Rhbdd3, Zfp276, Slc45a4, Slc6a7,
Zfp984, Asf1b, Cyp20a1, Hdc, Zfp622, Ap1b1, Zfp39, Atf2, Dhx15, Slx4, Med12, Abce1, Alas1, Ccdc14, Stfa2l1, Adgre4, Tmx4, Rpp21, Morc4, Ankrd13c, Fbxo46, Ppp2ca, Tiparp, Usp18, Man2b1,
Prr14, Acaca, Ece2, Phf14, Mfsd8, Msh3, Pfkp, Gpr31, Utf1, Galc, Mlkl, Tnfrsf13b, Tbc1d19, Zcchc4, Ufl1, Ank3, Etfrf1, Ccdc137, Spef1l, Aamp, Gfm1, Slc5a11, Evi2a, Gm20695, Tm9sf3,
Hscb, Brca1, Sowahc, Cd52, Smim10l1, Frg1, Adam28, Alpk1, Nfatc2, Zfp275, Trem1, Tgfb1, Rft1, Nkapd1, Prkab1, Agl, Trmt2b, Nxf1, Ncald, Uhrf1, Cdkl3, Scd4, Lap3, Sgk3, Kifbp,
Fbxo10, Cacna1a, Miga2, Rbm27, 5730522E02Rik, Trp53rkb, Cdk5, Mettl25b, Tnfsf12, Cpt2, Lrrc46, Mrpl35, Wdhd1, Morf4l2, Rnf103, Cbfa2t2, Slc35h1, Pih1d1, Map9, Ralb, Zfp974, Trim72, Exoc4, Cd28, Atf6b,
Gimap4, Kcng4, Rasgrp3, Ncf4, Ptch1, Exoc3, Timm8a1, Gtpbp6, Tmem14c, Csnk2a2, Spata2, Slc25a11, Ccdc181, Fhdc1, Ulk1, Eef1d, Pno1, Slfn9, Itfg1, Cdh24, Ccdc180, Metrn, Cep152, Dynlrb2, Morn5,
Kdelr2, Satb1, Git2, Hoxa11, Tnfaip2, Csta3, Alox5, Ints3, Nsun2, Zfp825, Tmem140, Nusap1, Vps25, Gnl3, Cst7, Bnip3, Kifc5b, Icam2, Bst1, Rnf111, Slc44a3, Prkcb, Npc1, Alkbh3, Klrb1c,
Rtkn2, Gatc, Mid1, Yipf1, Blvrb, Ssr3, Pex12, Fcho1, Chmp2b, Mgme1, Mkks, Parp16, Ms4a3, Mast4, Vsig10, Ankrd37, Actb, Gid4, Or13j1, Champ1, Csf1r, Mul1, Gtf3c6, Rufy1, Gm3604,
Pradc1, Smim30, Trim67, Eif3h, Ercc3, Barhl1, Rhov, Grpel2, Grin2c, Myo18a, Sh2d6, Arfgef2, Slc37a2, Arhgef4, Acox1, Rreb1, Rasa2, Trps1, Fen1, Sdf4, Usp27x, Mcub, Atrx, Cyp2d10, Cbx6,
Fam234a, Hebp2, Snf8, Leng9, Spink10, Coa5, Csrnp1, Depdc1a, Atosa, Cmtm2a, Dcaf10, Ntan1, Immp2l, Capn3, Spred1, Oasl2, Med18, Itpr1, Ano6, Mthfsd, Mrps21, Stfa2, Lmo4, Rnf8, Arf2,
Anxa1, Hspb9, Erbb3, Nvl, Taf5l, Rnf6, Zfp658, Srpk1, Taf1c, Klhl24, Mtif3, Cog5, Spin1, Scrn2, Arhgap18, Uso1, Fcgr2b, Kdm1a, Thsd1, Upf2, Tmem158, Card9, Zfyve27, Smarcb1, Mrps16,
Ids, Ppil2, Slc38a6, Smad3, Rps12, Manba, Treml4, Aldh3a2, Tmem131l, Tmem156, Hibch, Sptbn1, Trav14n-3, Trmt1, Cisd3, Asb11, Fra10ac1, Hdac10, Fastkd3, Eeig2, Stpg1, Ift70a2, Qtgal, Smndc1, Trim26,
Scaf1, Hdgfl2, Mutyh, Golph3l, Card19, Nemp2, Orc6, Trmt11, Prkar2a, Tab2, Trim24, Mapk6, Lyzl4, Armc9, Ccdc22, Ino80c, P2rx5, Tbrg1, Lemd3, Dyrk3, Manf, Cop1, Tmem79, Gltp, Shld1,
Lgals3, Opn3, Dusp2, Atg101, Atp6v1b2, Trim16, Smg1, Shisa7, Diaph3, Chchd4, Tmem150b, Mcm10, Cyp2s1, Ppp4c, Carinh, Slc35f2, St3gal6, Bop1, Dynlt2b, Tpr, Dnajc10, Tnfrsf10b, Rab38, Sema5b, Fam3a,
Ptgr2, Tnfsf14, Serpini1, Slc25a19, H2az1, Zfp493, Septin10, Gna13, Sike1, Or5b94, Zmym1, Hat1, Cep89, Il1a, Pknox1, Scarb2, Shisa4, Bet1l, Egr1, Oxa1l, Hddc3, Cmip, Ablim1, Scamp3, Stat5b,
Gpr160, Tspan2, Arfgap2, E130116L18Rik, Fam185a, Gpt, Mpzl1, Trmt2a, N4bp2, Siglecg, A330017A19Rik, Mettl27, Tmub2, Lrrc4b, Styxl1, Gm28305, Grb2, Cd302, Itprip, Syk, Casp7, Gm10961, Rgsl1, Vmp1, Rps6ka4,
Hus1, Ubxn1, Fubp3, Tmem120b, Apobec3, Wnk4, Lrrc66, Clcn2, Tmem186, Scn2a, Zc3h3, Dock8, Epb41l4b, Tor1b, Sema3f, Lonp2, Fbxo34, Krtcap2, Cpsf4, Ruvbl2, Mtmr3, Zfp51, Prss52, Klhl33, Rpusd2,
Mad2l1, Cntrl, Ifit1bl1, Cyrib, Vmn1r26, Vps53, 4930518I15Rik, Arhgap26, Ogfr, Hic1, Stat3, Ndn, Dnase1l3, Akap13, Vapa, Etv6, Aptx, A830005F24Rik, Mysm1, Atp2b4, Magea4, Emc6, Uba7, Gm49342, Idh3a,
Washc3, Isoc2a, Hepacam2, Alg9, Ece1, Rbm17, Pidd1, Ltb, Thbs3, Chrnd, Pum2, Swt1, Cep41, Zfp281, Vipas39, Ap2b1, Clca2, Urgcp, Ptpn5, Gclc, Pola1, Oser1, Pygb, Slc1a5, Ubxn10,
Prom2, Arhgap30, Yipf5, Parp2, Klrd1, Batf2, Gm20661, Peli2, Nudt15, Limd1, Asic4, Sec22c, Hsd3b7, Pdk2, Il6, Cdin1, Il7, Dmac1, Madd, Ccdc184, Rpia, Enkur, Aspa, Lrriq4, Rbms2,
Cdnf, Dctn5, Med7, Trub2, Aip, Mon1a, Pip4k2b, Tap1, Suco, Tmed9, Ap5s1, Cfp, Trpt1, Gapvd1, Mrpl34, Dpm1, Mgmt, Cdcp2, Pcbp4, Tjp1, Hmgn2, Far1, Nomo1, Pes1, Pms1,
Zfp688, Psma3, Kctd7, Dnal1, Smurf2, Borcs8, Ppil1, Ap2a2, Cox7a1, Trf, Hacd4, Psen2, Rab3gap2, Parg, Pglyrp1, Steap3, Nradd, Itgb3, Rita1, Slc2a8, Syngr2, Trmt6, Camk2b, Dlg2, Psat1,
Shroom4, Pianp, Rilp, Faap20, Edc4, Casc3, Il18rap, Tbxas1, Cacna1f, Pip4k2c, Slc35a1, Dalrd3, Bcl3, Zfp605, Rgs9bp, Mapk9, Ifih1, Abcg1, Lclat1, Nherf2, Ykt6, Mis12, Gm28557, Trpm5, B3galnt2,
Kif23, Raet1d, Asgr2, Acap1, Pcif1, Ntn4, Rfxap, Sesn2, Rgl1, Crisp1, Glce, Hid1, Pax6, Trmt13, Mdc1, Lair1, Swsap1, Acad9, Ercc1, Sergef, Cct6b, Rpf2, Sptbn4, Spag16, Trp53i11,
Insig2, Vps41, Tcp11, Ccr4, Hcfc2, Rcbtb2, Esrra, Sec23ip, Erich1, Metap1, Zfp326, Cers6, Pdp2, Ldlrad3, Ngrn, Clec12a, Tcf4, Mettl8, Gpaa1, Cotl1, Apela, Osbpl2, Lsm8, Fyttd1, Tmsb15l,
Cenpa, Fpr2, Fbl, Usf2, Naa50, Zfp982, Dap3, Med30, Afdn, Kif13a, Gpr141b, Smim26, Sdhaf3, Cldnd2, Aqp3, Camta2, Rrp1b, Arhgap27, Tubg1, Tmem184c, Pgap6, Bbs4, Nckap1l, Cryzl1, Wars1,
Nup85, Ephb2, Arhgef12, Fam72a, Dcxr, Hnrnpd, Ntrk1, Tcf25, Hnrnph1, Hnrnpl, Pot1b, Bid, Spata6l, Asb8, Dnajc5, Adgre1, Prelid3b, Kash5, Fem1b, Slc29a2, Hexb, Ube2e1, Ciao2b, Lrrc59, Fcer1g,
Pex13, Xkr8, Snrnp40, Commd4, Dennd4b, Maml1, Edf1, Il1rl1, Tm9sf1, Gm26920, Dmc1, Fstl3, Cog4, Stx19, Rpl10, Slc43a3, Il27, Plekha3, Banf1, Kcnk6, Rnf31, Slfn8, Atoh8, Tmem123, Akna,
Rps19, Akap7, Tax1bp1, Hyls1, Pwwp2a, Safb, Eif4a1, Heyl, Gpr35, Keap1, Cd300ld, Polr2i, Hmgb2, Mpc1, F12, Pwwp3a, Klra17, Lrrc8a, Nop10, Dmwd, Gm10722, Elovl5, Frmd4a, Bahd1, Mst1,
Evi2b, Cnot12, Maea, Gm12185, Baiap2, Iqgap3, Mcm6, Lamp1, Eif4g3, Gtf2h1, Spsb3, Fbxo38, Iftap, Ten1, Ptgs1, Dgcr6, U2surp, Prodh, Hdlbp, 2310034G01Rik, Rgs1, Pik3r5, Fam161a, Arl4a, Dcun1d1,
Atp1a2, Gm37389, Prmt7, Got1, Napa, Dnajc2, Rnf10, Ankra2, Gabpa, Nkx3-2, Axl, Chd6, Rnf14, Angel2, Prkdc, Igf2bp3, Zmiz2, Ubash3b, Pomgnt1, Unkl, Strn4, Sra1, Nck2, Tnpo1, Usp36,
Zfp523, Zfp583, Phldb1, Rnf144b, Urb1, Ascc3, Ccnb2, Fam219a, Ints1, Timm17b, Vps13a, Hsd11b1, Dhrs11, Rars1, Tm9sf2, Ndufb2, Cinp, Mroh7, Ttyh3, Fnbp1, Plekhm3, Rab19, Amigo1, Inpp5d, Trip12,
Tomm70a, Cep131, Rab14, Lsg1, Hic2, Evi5, Dpy19l3, Tesk2, 2410002F23Rik, Kars1, Ampd3, Smap2, Ankrd44, U2af2, Btla, Tbpl1, Klk1b11, Socs4, Carm1, Spata33, Vnn3, Cic, Zfp646, Samd8, Fbxo42,
Ptges3, Zdhhc12, Tlr1, Pcyt1a, Plekhj1, Mospd1, Gm26965, Cx3cr1, Srsf9, AW554918, Zfp729a, Fdxr, Metrnl, Erp29, Npcd, Gimap1, Tmprss11d, Qdpr, Oacyl, A730061H03Rik, Rnmt, Snrpb, Mpv17l2, Smim33, Dnm1l,
Piga, Nmi, Wipi1, Sema4b, Cep43, Pdlim5, Cog8, Mast3, Was, Scn1a, Tgm1, Mrpl48, Wfdc17, Clec4n, Mcm4, Ripk2, Wtap, Gjc1, Slc39a8, Abcb9, Arhgef2, Kap, Copa, Plpp1, Cacnb1
